Gene set: MP_ENLARGED_CERVICAL_LYMPH_NODES
Species: Mus musculus
Database: MSigDB 2026.2.Mm, Mammalian Phenotype Ontology
Description: increased size of the lymph nodes found near the neck and shoulders
Exact source: MP:0008542

Members (8):
C9orf72, Cdkn1a, Cxcr2, Ikzf1, Il6st, Polb, Prkch, Traf3ip2
